Organism: Homo sapiens
Source: Enrichr library Rare Diseases GeneRIF ARCHS4 Predictions
Set type: genes associated with a disease
Resource: https://www.ncbi.nlm.nih.gov/gene/about-generif

Genes (200):
WFDC12, S100A7A, TMPRSS11D, XKRX, CALML5, SH3RF2, DSG3, GJB5, ANXA8, PGLYRP3, GSDMC, FLG, GBP6, SDCBP2, KPLCE, GRHL1, ADGRF4, SPRR2A, SACK1G, MUC21, PSAPL1, TRIM29, TACSTD2, IL36RN, KLF5,
KRT16P3, GPR15LG, RHCG, IL37, SLURP1, TP63, SFN, DEFB4A, SLC10A6, ENDOU, KRTDAP, KRT13, KRT6B, S100A14, SDR16C5, KRT77, KRT10, CASP14, CLCA2, DMKN, GSDMA, HR, CERS3, TMEM86A, PGLYRP4,
KRT78, KLK10, NCCRP1, LGALS7B, IL20RB, DSG1, A2ML1, SPRR2B, IL36G, TGM3, PKP1, SPRR2E, C6orf132, AHNAK2, LGALS7, KRT2, SERPINB7, DSC1, GLTP, SCEL, SERPINA12, FAM25BP, COL17A1, SBSN, TMEM79,
PI3, ABCA12, GJB6, NECTIN4, PLA2G4E, CYSRT1, KRT6C, SPRR2F, EPHX3, FOXN1, SPRR2D, DSC2, GJB2, EHF, ZNF750, AADACL2, ASPRV1, S100A7, CAPNS2, KRT14, ALDH3B2, POF1B, CWH43, LAD1, CRYBG2,
KLK13, PNLIPRP3, DUOXA1, PLA2G2F, IFFO2, FAM25A, KLK5, JUP, RAB25, LCE1C, EPS8L1, LCE1B, FAM25G, LORICRIN, SACK1C, LCE2C, WFDC5, IRF6, DSC3, ALOX12B, LCE2A, TMPRSS11E, LCE3D, KRT1, LCE1E,
LYPD3, CSTA, CRCT1, LY6G6C, DEFB103B, CYP4F22, RDH12, PPL, SPRR1B, CARD18, LCE3E, GRHL3, CRNN, SERPINB13, KLK7, SERPINB12, SDC1, TGM1, SERPINB5, KLK12, EVPL, LCE1A, CST6, SACK1B, LY6D,
PLA2G4F, SDR9C7, BPIFC, C1orf116, GPR87, PKP3, ALOXE3, KPRP, PERP, SPINK5, MTRNR2L2, RNASE7, LCE2B, LCE1F, RP1-20N18.10, KRT15, KRT5, RNF39, ANXA8L1, KRT4, CTC-518B2.8, TNS4, IVL, KRT16, NECTIN1,
MAB21L4, CNFN, CALML3, SPRR3, SPRR2G, DEFB4B, CLDN1, LCE2D, LCE6A, SPINK7, SULT2B1, FLG2, GJB3, DSP, NLRP10, CDSN, LIPM, KLK8, PSORS1C2, KRT6A, AQP3, SPRR1A, FHIP1A, GJB4, KRT17

Gene list: Peeling skin syndrome
